GO term: procollagen-proline 4-dioxygenase activity
Species: Caenorhabditis elegans
Database: Gene Ontology annotations
Description: Catalysis of the reaction: procollagen L-proline + 2-oxoglutarate + O2 = procollagen trans-4-hydroxy-L-proline + succinate + CO2.
Identifier: GO:0004656
Synonyms: procollagen-proline,2-oxoglutarate-4-dioxygenase activity
Parent terms: is a procollagen-proline dioxygenase activity; is a peptidyl-proline 4-dioxygenase activity
Aspect: molecular function
Evidence codes: IBA biological aspect of ancestor; IDA direct assay; IEA electronic annotation

Genes annotated directly (6):
- phy-3 (Fe2OG dioxygenase domain-containing protein): enables, IBA
- C14E2.4 (Fe2OG dioxygenase domain-containing protein): enables, IBA
- phy-2 (Prolyl 4-hydroxylase subunit alpha-2): enables, IEA; IBA
- Y43F8B.19 (Fe2OG dioxygenase domain-containing protein): enables, IBA
- dpy-18 (Prolyl 4-hydroxylase subunit alpha-1): enables, IDA PMID:15590633; IEA; IBA
- phy-4 (Fe2OG dioxygenase domain-containing protein): enables, IDA PMID:18276589; IBA
